Organism: Xenopus laevis
Source: Alliance of Genome Resources disease annotations
Evidence codes: IEA electronic annotation

Associated genes (1):
- kiss1.S (kisspeptin S homeolog): implicated via orthology, IEA based on KISS1 (Hsa)

Disease: hypogonadotropic hypogonadism 13 with or without anosmia
A hypogonadotropic hypogonadism that has material basis in homozygous mutation in the KISS1 gene on chromosome 1q32.
Identifier: DOID:0090073
Synonyms: HH13; KISS1-RELATED CONDITION
Parent terms: is a autosomal recessive disease; is a hypogonadotropic hypogonadism; is a Olfaction Disorders
